# Hypertrophic chondrocyte - Knee

Organism: Homo sapiens
Source: Enrichr library HuBMAP ASCTplusB augmented 2022
Set type: marker genes of a cell type
Resource: https://hubmapconsortium.github.io/ccf-asct-reporter/

Genes (102):
- KLRD1 (killer cell lectin like receptor D1)
- SHISA9 (shisa family member 9)
- HNRNPA1P54 (heterogeneous nuclear ribonucleoprotein A1 pseudogene 54)
- CYP3A5 (cytochrome P450 family 3 subfamily A member 5)
- IL12RB2 (interleukin 12 receptor subunit beta 2)
- RGSL1 (regulator of G protein signaling like 1)
- RP11-16E23.4
- SBSPON (somatomedin B and thrombospondin type 1 domain containing)
- TMEM212 (transmembrane protein 212)
- TATDN1P1 (TatD DNase domain containing 1 pseudogene 1)
- RP11-381O7.3
- KRT18P31 (keratin 18 pseudogene 31)
- FSIP2 (fibrous sheath interacting protein 2)
- RP11-668G10.2
- SLC2A3P4 (solute carrier family 2 member 3 pseudogene 4)
- LONRF2 (LON peptidase N-terminal domain and ring finger 2)
- ERVFRD-1 (endogenous retrovirus group FRD member 1, envelope)
- SULT1B1 (sulfotransferase family 1B member 1)
- KIAA1328 (KIAA1328)
- CILP (cartilage intermediate layer protein)
- STPG2 (sperm tail PG-rich repeat containing 2)
- RP11-393I2.2
- RP11-102M11.1
- GLB1L3 (galactosidase beta 1 like 3)
- ADAMTSL3 (ADAMTS like 3)
- REL (REL proto-oncogene, NF-kB subunit)
- KPNA5 (karyopherin subunit alpha 5)
- TRPC5 (transient receptor potential cation channel subfamily C member 5)
- FRK (fyn related Src family tyrosine kinase)
- RLIMP1 (ring finger protein, LIM domain interacting pseudogene 1)
- EYS (EGF-like photoreceptor maintenance factor)
- TIGIT (T cell immunoreceptor with Ig and ITIM domains)
- BMP2KL (BMP2 inducible kinase like (pseudogene))
- KCNAB1 (potassium voltage-gated channel subfamily A regulatory beta subunit 1)
- NOPCHAP1 (NOP protein chaperone 1)
- CDR1 (cerebellar degeneration related 1)
- GABRA4 (gamma-aminobutyric acid type A receptor subunit alpha4)
- AC000367.1
- NXPE4 (neurexophilin and PC-esterase domain family member 4)
- RP11-162G10.1
- ANKRD36BP2 (ankyrin repeat domain 36B pseudogene 2)
- CDH19 (cadherin 19)
- HNRNPA1P29 (heterogeneous nuclear ribonucleoprotein A1 pseudogene 29)
- HLA-DQA1 (major histocompatibility complex, class II, DQ alpha 1)
- HTN1 (histatin 1)
- CCDC144CP (coiled-coil domain containing 144C, pseudogene)
- RP11-290L7.5
- NPY6RP (neuropeptide Y receptor Y6, pseudogene)
- EMILIN3 (elastin microfibril interfacer 3)
- FAM228B (family with sequence similarity 228 member B)
- KCNJ13 (potassium inwardly rectifying channel subfamily J member 13)
- MIPOL1 (mirror-image polydactyly 1)
- MAPK6P3 (mitogen-activated protein kinase 6 pseudogene 3)
- ADGRG2 (adhesion G protein-coupled receptor G2)
- UBXN10 (UBX domain protein 10)
- DNAH6 (dynein axonemal heavy chain 6)
- SLC16A10 (solute carrier family 16 member 10)
- RPAP2 (RNA polymerase II associated protein 2)
- HSD17B2 (hydroxysteroid 17-beta dehydrogenase 2)
- RP11-15J10.8
- ATP10B (ATPase phospholipid transporting 10B (putative))
- ZNF483 (zinc finger protein 483)
- RP11-123C21.2
- SHC4 (SHC adaptor protein 4)
- TMEM182 (transmembrane protein 182)
- DIP2C-AS1 (DIP2C antisense RNA 1)
- CHST6 (carbohydrate sulfotransferase 6)
- CYP8B1 (cytochrome P450 family 8 subfamily B member 1)
- IBSP (integrin binding sialoprotein)
- RP5-916O11.3
- CCSER1 (coiled-coil serine rich protein 1)
- ANGPTL3 (angiopoietin like 3)
- COL10A1 (collagen type X alpha 1 chain)
- TMEM14EP (transmembrane protein 14E, pseudogene)
- MYO5C (myosin VC)
- PLCG2 (phospholipase C gamma 2)
- RIC3 (RIC3 acetylcholine receptor chaperone)
- CHAD (chondroadherin)
- CA1 (carbonic anhydrase 1)
- NPAS3 (neuronal PAS domain protein 3)
- SMARCE1P1 (SMARCE1 pseudogene 1)
- AC004945.1
- ARHGAP15 (Rho GTPase activating protein 15)
- RP11-157K17.5
- STK31 (serine/threonine kinase 31)
- ZBTB20 (zinc finger and BTB domain containing 20)
- FLT1 (fms related receptor tyrosine kinase 1)
- RP11-402K9.1
- C4BPB (complement component 4 binding protein beta)
- SPATA31G1 (SPATA31 subfamily G member 1)
- SPATA6L (spermatogenesis associated 6 like)
- MAB21L3 (mab-21 like 3)
- LDLRAD4 (low density lipoprotein receptor class A domain containing 4)
- TBC1D8B (TBC1 domain family member 8B)
- TOGARAM2 (TOG array regulator of axonemal microtubules 2)
- ADAM3A (ADAM metallopeptidase domain 3A (pseudogene))
- YBX1P3 (Y-box binding protein 1 pseudogene 3)
- OR11A1 (olfactory receptor family 11 subfamily A member 1)
- CLEC3A (C-type lectin domain family 3 member A)
- RP11-574E24.3
- WDPCP (WD repeat containing planar cell polarity effector)
- ASTN2 (astrotactin 2)
